TG(20:1(11Z)/22:2(13Z,16Z)/22:2(13Z,16Z))
Homo sapiens, Harmonizome dataset HMDB Metabolites of Enzymes

Link: http://www.hmdb.ca/metabolites/HMDB50689
Set type: metabolite
Association: protein-metabolite associations by manual literature curation
Measurement: association by literature curation

Genes (34):
APOA1 APOA4 APOA5 APOB APOC3 APOE CD36 CEL CES1 CETP CPT1A CPT1B CPT2 DGAT1 DGAT2 LIPA LIPC LIPE LIPF LIPG LPL MGLL MOGAT1 MOGAT2 MOGAT3
MTTP P4HB PLB1 PNLIP PNLIPRP1 PNLIPRP2 PNPLA3 PNPLA4 SLC27A1
